abnormal neuronal precursor cell number
Mus musculus (genes given as human orthologs), Harmonizome dataset MPO Gene-Phenotype Associations

deviation from the normal count of the neuroblast embryonic cells that develop into nerve cells or neurons (Mammalian Phenotype Ontology, MP_0004979)

Link: http://www.informatics.jax.org/searches/Phat.cgi?id=MP:0004979
Set type: phenotype
Association: gene-phenotype associations from phenotyping studies of knockout mice
Measurement: association by various assays depending on phenotype

Genes (33):
- CCKAR (cholecystokinin A receptor)
- CDKN1A (cyclin dependent kinase inhibitor 1A)
- CHD7 (chromodomain helicase DNA binding protein 7)
- CNTF (ciliary neurotrophic factor)
- DAGLA (diacylglycerol lipase alpha)
- DLL1 (delta like canonical Notch ligand 1)
- DMRTA2 (DMRT like family A2)
- ERBB2 (erb-b2 receptor tyrosine kinase 2)
- FST (follistatin)
- GAS1 (growth arrest specific 1)
- GDF11 (growth differentiation factor 11)
- JAG1 (jagged canonical Notch ligand 1)
- KIF20B (kinesin family member 20B)
- LLGL1 (LLGL scribble cell polarity complex component 1)
- LMX1B (LIM homeobox transcription factor 1 beta)
- LRRK2 (leucine rich repeat kinase 2)
- NEIL3 (nei like DNA glycosylase 3)
- NES (nestin)
- NEUROG2 (neurogenin 2)
- NKX2-8 (NK2 homeobox 8)
- NPY1R (neuropeptide Y receptor Y1)
- NPY2R (neuropeptide Y receptor Y2)
- PHOX2B (paired like homeobox 2B)
- POU3F2 (POU class 3 homeobox 2)
- PSEN1 (presenilin 1)
- PTBP2 (polypyrimidine tract binding protein 2)
- PTCH1 (patched 1)
- PTF1A (pancreas associated transcription factor 1a)
- RBL1 (RB transcriptional corepressor like 1)
- SMO (smoothened, frizzled class receptor)
- TP53 (tumor protein p53)
- TP53BP2 (tumor protein p53 binding protein 2)
- ZBTB18 (zinc finger and BTB domain containing 18)
